# ABUW_1645 iModulon

Organism: Acinetobacter baumannii AB5075
Source: iModulonDB, dataset precise139
Method: independent component analysis of an RNA expression compendium
Expression variance explained: 3.24%

Member genes:
- ABUW_0053: UPF0391 membrane protein [Function unknown]
- ABUW_0233: hypothetical protein
- ABUW_0259: sulfate transporter [Inorganic ion transport and metabolism]
- ABUW_0328: hemerythrin [Function unknown]
- ABUW_0646: hypothetical protein [Function unknown]
- ABUW_0673: hypothetical protein [Function unknown]
- carO (ABUW_1015): outer membrane protein CarO [Function unknown]
- ABUW_1466: hypothetical protein [Function unknown]
- ABUW_1536: hypothetical protein
- ABUW_1631: hypothetical protein [Function unknown]
- ABUW_1645: transcriptional regulator, TetR family [Transcription]
- ABUW_1787: hypothetical protein
- ABUW_2065: hypothetical protein
- ABUW_2621: hypothetical protein
- ABUW_2724: hypothetical protein
- ABUW_2730: OmpA/MotB [Cell wall/membrane/envelope biogenesis]
- ABUW_2887: lipoprotein [Cell wall/membrane/envelope biogenesis]
- ABUW_2965: hypothetical protein
- ABUW_3045: OmpA/MotB domain protein [Cell wall/membrane/envelope biogenesis]
- ABUW_3106: peptidoglycan-binding LysM [Function unknown]
- ABUW_3147: hypothetical protein
- ABUW_3157: hypothetical protein [Cell wall/membrane/envelope biogenesis]
- ABUW_3158: hypothetical protein
- ABUW_3875: lipoprotein, putative

Regulator: ABUW_1645
Function: Key regulator of the VIR-O/AV-T high frequency phenotypic switch
Category: Virulence
Overlap with the known regulon: precision 58%, recall 12%
